LINC02068
Homo sapiens, Enrichr library lncHUB lncRNA Co-Expression

Set type: genes whose expression correlates most with the named gene across public RNA-seq samples
Resource: https://amp.pharm.mssm.edu/lnchub/

Genes (100):
A1CF, ABCC6, ACMSD, ACSM2A, ACSM2B, ALDOB, ALG3, AMN, ATP13A3, BHMT, BHMT2, BKGD, CASP8, CCDC198, CLDN18, CMBL, CXCL16, CYP2C18, DIAPH1, DMGDH, DNAJC16, DTX3L, ECT2, EHHADH, F8A2,
FAM120A, FANCC, FBXO48, FMO4, FRK, GAREM1, GATA6, GIPC2, GLYAT, GLYATL1, GSTA2, GSTT4, HAAO, HELZ2, HNF1A, HNF4G, HORMAD2, INAVA, KCNE3, KHK, LACTB2, LGR4, LIME1, LIPT2, LMTK2,
LPCAT3, MAP3K13, MAP3K21, MGAM2, MIA2, MLXIPL, MMAA, MYNN, NCEH1, NIT2, NR1H4, OR5T1, OR5T2, OR5T3, OR8K5, OXER1, PATL1, PBLD, PDZK1, PDZK1IP1, PHACTR4, PLEKHA1, PLEKHA7, PLSCR1, PPARA,
PRKCI, PTH2R, RBP5, RNF213, RNF5, RTP4, SEC16B, SEPSECS, SHMT1, SLC17A4, SLC28A1, SLC33A1, SLC37A4, SP1, TAPBP, TFG, TMEM139, TMEM176A, TMEM176B, TMEM82, TNFSF10, TRIM10, TRIM38, UGT2B7, ZFPM1
